# ZNF789 (zinc finger protein 789)

Organism: Homo sapiens
Source: ChEA3 tissue library, heart
Content: genes co-expressed with the factor in samples of this tissue

Co-expressed genes (300):
CTD-2521M24.4, CTC-281F24.3, AL353662.1, PARPBP, CCDC87, ACTG1P12, RP11-248E9.7, TREML1, TPT1P9, PPIL6, WHAMMP3, RHCE, LAT, POLR3G, FAM117B, STON2, STK10, TMSB4XP4, PPHLN1, GIN1, SLC24A3, MPPE1, SEPTIN7P2, SRP19, CWF19L1,
JSRP1, TXNL4B, EYA3, FARSB, WDR24, SLC10A3, ELK1, CFAP69, TSPAN33, VKORC1L1, DNM3, RNF169, MAD2L1, GTF2A2, CERT1, BMI1, SLC35B1, KLF3, DNAJB14, RBM10, TXNDC12, STMP1, IRGQ, PIAS1, ZNF384,
ZNF383, MALSU1, H2AC6, STIM1, RGP1, EXOC4, SCYL2, ZNF252P, DDI2, MRPS16, MAX, CHTF8, VMA12, TMEM209, VPS26C, CAMTA2, DAAM2, NPC1, FBXO38, TRIM13, ACYP2, INKA2, EIF4E, TNFAIP2, NUDCD3,
ATG2B, ABL2, G3BP2, ZC3H6, NUP133, GRK6, HADH, H2BC18, TTC7B, PRKAR2B, SP2, ARID3B, EHD4, GOLM1, RIOK3, LARP4B, SLC35E1, ANK1, TMX3, FAM168B, KDM3B, CHPF2, RANGAP1, PAQR5, GABARAPL2,
RXRA, MTPN, OAZ2, POLR2J3, ALOX12, HERC2, PCSK7, CHD9, NCOR1, FAM78A, RNF103, DNMT1, PFDN5, WBP2, ZBTB4, SUN1, CEP120, CUX1, NRGN, LIMS1, SCAND3, TGFB1, PSAT1, MTCO2P12, TMEM40,
HNRNPUL2-BSCL2, PPBP, NAP1L1, TMEM258, RPL28, DIRAS1, ATF1, ITGA2B, CAPZA2, EIF4EBP2, SON, CCNG1, YWHAQ, ACTN1, KLHL24, HBA1, DACT3, C3orf62, ATXN3, ADCY9, ATF4, CALR, RBM20, ZNF75A, CKB,
VMP1, PRKDC, EZR, ABCC3, ERICH3, LTBP3, INTS6, NCOA4, ATP5F1E, RAP1B, TAGLN2, ANKRD33B, SLMAP, YWHAZ, RP11-241J12.1, MBNL1, CTC1, RP11-346C16.1, EDDM3DP, RPS29, RP11-697H9.5, RP11-477L16.2, HNRNPU, RPS29P2, RP11-375N9.2,
HINT2P1, RP11-108M11.3, RP4-700A9.1, ATP5MC3, RP11-340C20.3, HES7, CTD-2037K23.1, RP11-588D3.1, NDUFA5P2, MORF4L1P4, RPL7AP23, OR51I1, TAS2R40, RP11-328J14.2, NACA, AC090960.1, RP11-139E19.2, RP11-457I16.4, RPL34P21, RP3-521E19.3, CCNL1, AC020550.7, RP1-106C24.1, RPL36P18, MRPS21P9,
RP11-180P8.4, RP11-9E13.4, MTND2P2, RP11-187E13.3, HIGD1AP17, OR10A4, RPL12P36, RP11-465I4.3, SUMO2P16, RP11-638L3.4, AC002429.4, RP11-227D13.2, RP11-750I4.2, DNAJC19P6, OR6V1, LSM3P4, RP11-338O1.3, EIF4A1P11, RP13-13A3.1, CDC42P1, RP4-735N21.1, RP11-19J3.5, RP3-453I5.2, NDUFB4P3, MTRNR2L1,
RP11-393I23.3, NDUFB11P1, RCC2P4, RP11-550A18.1, RP11-708L7.7, RP11-757G14.3, RP5-1100E15.4, AC096775.2, RP13-26D14.2, MRPL57P3, CAVIN2, CTD-2367A17.1, RP11-178D12.2, MTND3P1, MARK3P3, H3P38, OR2B2, AC007679.4, HNRNPDLP2, AC130360.7, RP11-112L18.1, AC074338.4, NDUFB4P2, RP6-127F18.2, RP11-113A11.3,
RP11-438N5.2, YPEL5P2, RPL35AP30, RP5-1115A15.2, RP11-841C19.1, IFIT6P, NXPE2P1, CYCSP2, FABP5P15, RP11-330M2.3, GPR143YP, MTCO3P24, OR6W1P, BNIP3P3, OR2AK2, RP11-746P2.6, RPS3AP42, MTCYBP28, RP11-1017G21.3, RP11-301M17.2, YBX1P7, RP11-27M5.1, CTB-51E13.1, AC104389.31, RP11-87O11.1,
SPAG11B, FXNP2, OR3D1P, HNRNPA1P31, CIAPIN1P, ARL4AP1, RP11-98D18.7, COX7B2, C9orf57, OR9P1P, H2AZP6, RP5-892G5.2, RP13-488H8.1, PCNPP4, RP11-234B24.5, CTB-152G17.5, UBL5P3, RP11-151G12.2, RP11-32P22.1, NUCLEOLIN, MTND6P32, RPS29P22, RP11-204M4.1, RP11-726G23.12, MICOS10P4
